FOXH1 (forkhead box H1)
Homo sapiens, TFLink, small- and large-scale evidence

Targets (2150):
AAAS, AACS, AANAT, AARS1, AASDH, AATF, ABCA8, ABCB7, ABCB8, ABCD3, ABCF3, ABHD16A, ABHD17B, ABHD4, ABLIM1, ABLIM2, ABT1, ABTB2, ACAD11, ACAD8, ACADSB, ACADVL, ACBD5, ACCS, ACE2,
ACLY, ACSF2, ACSS3, ACTN4, ACVR2B, ADA2, ADAM10, ADAM12, ADAM19, ADAM28, ADAM29, ADAMTS17, ADAMTS3, ADAMTS6, ADAMTS9, ADAMTSL1, ADAP2, ADAR, ADARB2, ADCY3, ADCY8, ADD1, ADGRE5, ADGRF2P, ADGRG6,
ADGRL2, ADH5, ADIPOR1, ADPRH, ADRA2B, ADSS2, AEN, AFDN, AFF1, AFF3, AFF4, AFMID, AFP, AGAP1, AGAP3, AGPAT1, AGPAT3, AHCYL1, AHI1, AK2, AK4, AKAP13, AKAP19, AKAP6, AKIP1,
AKNA, AKR1C3, AKT1S1, AKT2, AKTIP, ALDH1A2, ALDH3A2, ALG13, ALG8, ALKAL2, ALPK2, AMBN, AMOTL2, AMPD2, ANAPC11, ANAPC2, ANGPT2, ANGPT4, ANGPTL8, ANK2, ANK3, ANKDD1A, ANKDD1B, ANKHD1, ANKHD1-EIF4EBP3,
ANKRD1, ANKRD28, ANKRD37, ANKRD63, ANKS1A, ANKS1B, ANO7, ANP32E, ANPEP, ANXA2, ANXA3, ANXA6, AOAH, AOPEP, AP2M1, AP3B1, AP3S1, AP4B1, APC, APOA2, APOBEC3B, APOBEC3D, APOC1, APOL3, APOO,
APP, APPL2, AQP6, AR, ARAP3, ARB2A, ARFGAP2, ARHGAP15, ARHGAP20, ARHGAP22, ARHGAP25, ARHGAP26, ARHGAP28, ARHGAP4, ARHGEF1, ARHGEF15, ARHGEF18, ARHGEF4, ARHGEF7, ARHGEF9, ARID1A, ARID2, ARID3B, ARID4A, ARID5B,
ARL14, ARMC1, ARMH4, ARNT, ARPIN, ARPIN-AP3S2, ARPP21, ASAH1, ASAP2, ASCL1, ASF1A, ASIC2, ASMT, ASMTL, ASXL3, ATAD1, ATAD5, ATF3, ATG12, ATL2, ATM, ATP13A3, ATP13A4, ATP13A5, ATP2B1,
ATP5F1A, ATP5MC2, ATP6V0D1, ATP6V0D2, ATP9B, ATRNL1, ATXN10, ATXN7, AUP1, AVEN, AVPR1B, AXIN2, AZIN1, B3GNT5, BACH2, BAHCC1, BAMBI, BATF, BBC3, BBS5, BBX, BCAR3, BCAS1, BCAT1, BCKDK,
BCL11A, BCL6, BCL7C, BCL9L, BCR, BDNF, BEND4, BEX4, BFSP1, BICRAL, BLOC1S6, BLTP3B, BMAL1, BMI1, BMP2K, BMP4, BMPR1B, BNC2, BOD1, BOD1L1, BPNT2, BRD2, BRD7, BRI3, BTBD19,
BTBD2, BTF3, BTK, BTNL2, BUD23, BZW1, C14orf39, C17orf75, C19orf53, C1orf21, C1orf226, C1orf87, C1QTNF6, C2CD3, C2CD4A, C3orf52, C3orf62, C5AR2, C5orf24, C6orf141, C9orf72, C9orf85, CA14, CA5B, CA6,
CAB39L, CABLES1, CACNA1C, CADM3, CADPS, CAGE1, CALB1, CALCR, CALD1, CALM1, CALM2, CALM3, CALN1, CAMKMT, CAPN14, CAPN2, CARD8, CARS2, CASC3, CASP9, CAST, CASTOR3P, CAV1, CAVIN3, CBLB,
CBLN3, CBX3, CBX5, CC2D2A, CCBE1, CCDC13, CCDC169, CCDC174, CCDC175, CCDC186, CCDC192, CCDC25, CCDC27, CCDC33, CCDC50, CCDC59, CCDC63, CCDC71L, CCDC86, CCDC92, CCDC93, CCK, CCN1, CCN2, CCND1,
CCNE2, CCNF, CCNG2, CCNI2, CCNL2, CCR2, CCR8, CCT5, CD163L1, CD300LB, CD33, CD36, CD86, CDAN1, CDC123, CDC27, CDC42BPB, CDC42EP3, CDH10, CDH12, CDH2, CDH20, CDH26, CDH8, CDH9,
CDHR3, CDIN1, CDIPT, CDK14, CDKL1, CDKL3, CDKN2C, CDS2, CDYL2, CELF2, CELSR1, CEMIP2, CENPA, CENPM, CENPV, CENPVL3, CEP128, CEP135, CEP164, CEP63, CEP83, CER1, CFAP221, CFAP36, CFAP44,
CFAP47, CFAP68, CFAP74, CFAP92, CFDP1, CFL1, CFTR, CHAC1, CHAF1A, CHCHD3, CHCHD6, CHD1L, CHD2, CHD7, CHD9, CHIC2, CHIT1, CHKA, CHMP3, CHMP7, CHN2, CHODL, CHRNA1, CHRNA7, CHST15,
CHTF18, CHURC1, CHURC1-FNTB, CILP2, CITED1, CKAP2L, CKS1B, CLASP2, CLCN6, CLDN10, CLDN18, CLDN7, CLEC12B, CLEC20A, CLIC1, CLIP1, CLN5, CLN8, CLSTN3, CLTRN, CLU, CMC1, CNDP2, CNGA4, CNKSR3,
CNN2, CNOT2, CNTNAP2, COA1, COG4, COL13A1, COL17A1, COL1A2, COL22A1, COL9A2, COMMD2, COPB2, CORO1C, COX4I1, COXFA4L2, CPAP, CPNE4, CPT1A, CRACR2A, CRAMP1, CREBBP, CRHR2, CRIPTO, CRISPLD2, CRX,
CRYM, CSF3R, CSGALNACT1, CTBP2, CTCF, CTDSP1, CTDSP2, CTF1, CTNNA1, CTNNA2, CTNNA3, CTNNB1, CTNND1, CTNND2, CTSC, CTSH, CTSK, CTSV, CUEDC1, CUEDC2, CXXC1, CYB561, CYB5D2, CYB5R2, CYB5R4,
CYP26A1, CYP2C8, CYP2R1, CYTH2, DAAM1, DAAM2, DACT1, DAOA, DAP3, DAZL, DBN1, DCANP1, DCLK1, DCTN5, DCUN1D1, DCUN1D4, DDIT4, DDX19B, DDX39A, DDX3X, DDX47, DDX51, DDX54, DDX60, DEK,
DENND1A, DENND2B, DENND2D, DENND3, DENND5A, DERA, DGCR2, DGKD, DHDDS, DHDH, DHODH, DHX32, DHX35, DHX36, DHX38, DHX40, DHX9, DIO1, DIP2C, DKK4, DKKL1, DLC1, DLG2, DLG4, DLST,
DLX3, DLX5, DMAC2, DMTN, DNAH9, DNAJA2, DNAJB6, DNAJC13, DNAJC2, DNPH1, DOCK2, DOCK4, DOCK6, DOCK7, DOCK8, DORIP1, DOT1L, DPP4, DPYSL2, DRAXIN, DROSHA, DSCAML1, DSE, DST, DTD2,
DUSP1, DUSP16, DUSP3, DUSP6, DUT, DVL2, DYNC2H1, DYNLT1, DYNLT2, DYNLT4, DYRK4, DZANK1, E4F1, EBF1, ECT2, ECT2L, EDARADD, EDC4, EED, EGFR, EGLN3, EHBP1, EHHADH, EIF2AK3, EIF2B1,
EIF2B2, EIF3F, EIF4A1, EIF4E3, EIF4G1, ELAPOR2, ELAVL1, ELAVL2, ELF1, ELF2, ELF3, ELFN2, ELL2, ELMO2, EMC1, EML1, EML6, ENC1, ENKUR, ENO1, ENO3, ENOSF1, ENPP2, ENTPD6, EOGT,
EPB41L4A, EPCAM, EPHA4, EPHB1, EPN2, EPSTI1, ERAP2, ERBB2, ERC1, ERC2, ERCC6, ERCC8, ERGIC1, ERI3, ERICH1, ERLN, ESR2, ESRRB, ESRRG, ESYT3, ETFBKMT, ETNPPL, ETV1, ETV4, ETV6,
EVA1C, EVC, EXOC4, EXOC7, EXPH5, EXT1, EYA1, EYA2, EYA3, EZH1, F10, F2RL2, F3, FABP5, FABP7, FADS3, FADS6, FAF1, FAM107B, FAM110B, FAM110C, FAM111A, FAM117A, FAM117B, FAM124A,
FAM13C, FAM149A, FAM151B, FAM184B, FAM216A, FAM222A, FAM228B, FAM229A, FAM234B, FAM81A, FAM89A, FAR1, FAT1, FAXDC2, FBN2, FBP1, FBRS, FBXL18, FBXO16, FBXO38, FBXW11, FBXW2, FDFT1, FDXACB1, FEM1C,
FERMT1, FERRY3, FEZ1, FGA, FGD3, FGD4, FGD6, FGF1, FGF13, FGF8, FGGY, FHL1, FIBCD1, FIGLA, FILIP1, FILIP1L, FKBP7, FLVCR1, FLVCR2, FNDC11, FNDC3A, FNDC3B, FNDC5, FNIP2, FOSL2,
FOXA1, FOXG1, FOXJ1, FOXK2, FOXN3, FOXP1, FOXP2, FOXP4, FOXS1, FRAS1, FRMD6, FRMPD2, FRY, FTO, FXN, FYN, FYTTD1, FZD1, G2E3, GAA, GABRA2, GABRA6, GAD1, GAD2, GADD45A,
GADD45B, GAL3ST1, GAL3ST2, GALNT10, GALNT13, GALNT18, GALNT9, GAREM1, GARIN1B, GARNL3, GAS2, GAS7, GATA6, GATAD2A, GBA1, GCC1, GDAP1L1, GDF3, GDF5, GET3, GFPT2, GGNBP2, GHR, GINS3, GINS4,
GJA4, GLCCI1, GLI2, GLIPR1L1, GLOD4, GLRA1, GLRA3, GLS2, GLYATL1, GMDS, GMEB1, GMNC, GMPR, GNA12, GNAI1, GNAS, GNB1, GNB5, GNG10, GNG2, GNPTAB, GPA33, GPAT4, GPATCH3, GPC1,
GPC4, GPM6B, GPN3, GPR137C, GPR148, GPR183, GPR21, GPR37, GPR39, GPR55, GPRC5B, GRAMD1A, GRAMD1C, GRAMD4, GRAP2, GREB1, GREM2, GRIP1, GRIPAP1, GRM1, GRM3, GRM4, GRSF1, GSC, GSDME,
GSE1, GSN, GSTA4, GSTM2, GSTO1, GTF2B, GTF2H1, GTF2H3, GTF3C2, GTF3C4, GTPBP8, GUK1, GZMK, H1-2, H1-5, H4C1, HABP2, HADHA, HDAC2, HDAC9, HDGF, HECA, HECTD1, HECTD2, HECTD3,
HECW1, HERC6, HESX1, HEY1, HEY2, HHAT, HHATL, HIF3A, HIVEP3, HMGB1, HMHB1, HNF1B, HNF4A, HNRNPA2B1, HNRNPD, HNRNPU, HOATZ, HOMER2, HOMER3, HOOK2, HOXA2, HOXC10, HOXC6, HOXC9, HOXD13,
HOXD3, HPR, HPS6, HROB, HS3ST1, HS3ST3A1, HSDL2, HSPA12A, HSPA4, HSPBAP1, HYI, HYLS1, ICAM3, ICE2, ID1, ID2, IDO1, IER2, IFI16, IFIT3, IFIT5, IFITM1, IFITM3, IFRD1, IFT122,
IFT140, IFT172, IFT38, IFT74, IGDCC3, IGF1, IGF2BP3, IGFBP3, IGFBP6, IGFBP7, IGLV7-46, IGSF10, IGSF9, IKZF5, IL17RC, IL17RD, IL20, IL23A, IL7, ILK, IMPA2, ING1, INMT, INMT-MINDY4, INPP4B,
INPPL1, INSYN2B, INTS3, IP6K1, IPCEF1, IPO11, IPO5, IQGAP2, IRAG1, IRF8, ISG20, ISLR2, IST1, ITFG1, ITGA9, ITGAV, ITGB5, ITIH5, ITM2A, ITM2C, ITSN2, IVNS1ABP, IWS1, JADE1, JARID2,
JUP, KANSL1, KANSL1L, KAT6A, KATNAL2, KATNIP, KBTBD2, KCNAB1, KCNE4, KCNF1, KCNJ10, KCNJ13, KCNJ16, KCNJ5, KCNK1, KCNK15, KCNN2, KCNQ5, KCNRG, KCNT2, KCTD10, KCTD16, KDM1B, KDM2A, KDM3A,
KDM3B, KDM4B, KDM5A, KEAP1, KHDC1, KHDC1L, KIAA1143, KIAA1671, KIAA2012, KIF1B, KIF26B, KIFBP, KIFC1, KIFC3, KLC4, KLF15, KLF7, KLF8, KLHDC2, KLHL15, KLHL2, KLHL28, KLHL3, KLHL4, KLHL6,
KLKB1, KMT2A, KMT5C, KRR1, KRT7, KRT8, KRT86, KYAT1, KYAT3, L1TD1, L3HYPDH, L3MBTL4, LAMA4, LAMB1, LAMC1, LAMP3, LAPTM4B, LARP4, LARP7, LARS1, LASP1, LCA5L, LDHB, LDLRAD4, LEFTY1,
LEFTY2, LEKR1, LEMD2, LENG8, LEPROTL1, LGALS14, LGALS4, LGALS8, LGR4, LGR5, LHX1, LHX6, LIFR, LIG4, LIMA1, LIMD1, LIMS1, LIN28A, LIPC, LMBRD2, LMCD1, LMF2, LMNA, LMNTD1, LMO7,
LNPEP, LNPK, LPAR6, LPCAT2, LPIN3, LPP, LRBA, LRFN5, LRIG3, LRMDA, LRP2, LRP2BP, LRP4, LRRC2, LRRC20, LRRC28, LRRC34, LRRC7, LRRFIP1, LRRIQ1, LRRTM3, LSAMP, LSM2, LTBP2, LTBP3,
LTBP4, LTBR, LY6G6E, LYVE1, LZTS2, LZTS3, MAB21L3, MACF1, MACROD2, MACROH2A1, MAGED1, MAGI2, MAGOHB, MAML3, MAMSTR, MAN1A2, MAN2A2, MANEA, MAP2K4, MAP2K6, MAP3K13, MAP3K4, MAP3K7CL, MAP4K4, MAPK1,
MAPK10, MAPK15, MAPKAPK3, MAPKBP1, MAPRE1, MARCHF1, MARCHF3, MARCHF5, MARK2, MARVELD3, MATN3, MB21D2, MBD4, MBD5, MBNL3, MCC, MCF2, MCM10, MCM4, MDC1, MDM2, MECOM, MECP2, MED21, MEF2C,
MEGF8, MEI1, MEIS1, MEIS2, MESP2, METTL14, METTL25, METTL8, MEX3B, MGAT1, MGAT4D, MGME1, MIA2, MICAL1, MICAL2, MICB, MIEF1, MIR9-1HG, MIS18BP1, MITF, MIX23, MIXL1, MKRN1, MKX, MLC1,
MLF1, MLLT10, MLYCD, MMP25, MMRN2, MN1, MND1, MNT, MOK, MORC3, MOSMO, MPHOSPH8, MPP1, MPP4, MPPE1, MPRIP, MPZL2, MRC2, MRI1, MRM3, MRPL2, MRTFB, MRTO4, MS4A3, MS4A5,
MSC, MSH5, MSH6, MSRB2, MTA2, MTCL1, MTCL2, MTHFD1L, MTHFR, MTMR11, MTMR14, MTMR4, MTMR7, MTNR1A, MTRNR2L12, MTRNR2L8, MTUS1, MTX3, MUC7, MUS81, MUSK, MUTYH, MXI1, MXRA8, MYC,
MYDGF, MYL4, MYL7, MYLK, MYO10, MYO16, MYO1H, MYOM1, MYRFL, MYT1L, MZT2A, NAA30, NAA40, NAA60, NAAA, NAALAD2, NAB2, NANOG, NAPEPLD, NAV2, NBL1, NBPF12, NCAPH2, NCBP2L, NCK2,
NCKAP5, NCOA2, NCOA7, NDNF, NDP, NDRG1, NDRG4, NDST1, NDUFV3, NEBL, NECAB3, NEDD4, NEDD4L, NEDD9, NEK2, NEMP1, NET1, NETO1, NEXN, NFASC, NFE2L2, NFIA, NFIB, NFIX, NGLY1,
NHLRC1, NHSL1, NKTR, NLGN1, NLRC5, NMT1, NOC4L, NOCT, NOD2, NODAL, NOL4L, NOP10, NOS3, NPL, NPM2, NQO1, NR2E1, NR2F6, NR3C1, NR5A2, NRG3, NRG4, NRM, NRP2, NRXN1,
NRXN2, NSG1, NSUN6, NT5C2, NT5DC1, NT5DC3, NTM, NTMT2, NTRK2, NUAK1, NUCB2, NUDT21, NUDT4, NUDT4B, NUP210L, NUP214, NUP42, NUP43, NUP93, NUSAP1, NUTM1, NVL, NWD2, NXN, OBSL1,
OCC1, OCIAD2, ODAD2, ODAD4, OGFRL1, OGT, OIP5, OLA1, OLFM1, OPA1, OPA3, OPALIN, OPN5, OR13A1, OR51B5, OR5P3, ORC3, ORMDL1, OSBPL10, OSBPL3, OSBPL8, OTOG, OTUD4, OTUD5, OTX2,
OVOL2, OXSM, OXTR, P2RX4, P2RY6, P4HA2, PABPC4, PACS1, PAFAH1B1, PAH, PALB2, PALM2AKAP2, PALS2, PAM, PAN3, PAPPA, PAQR5, PARD3, PARD3B, PARP15, PARVB, PATL1, PAWR, PAX2, PAX6,
PBX1, PBX2, PCARE, PCDH1, PCDH15, PCDH19, PCDHB10, PCDHGC4, PCID2, PCMT1, PCNX2, PCOLCE, PCSK1, PDCD6IP, PDE11A, PDE1A, PDE1B, PDE4B, PDE4C, PDE4D, PDE5A, PDE6G, PDE7A, PDGFD, PDGFRB,
PDHB, PDIA2, PDIA5, PDK1, PDPN, PDZK1, PERP, PES1, PEX11B, PFKM, PGAM1, PGBD3, PGK1, PHAX, PHF6, PHIP, PHLDA1, PHOX2B, PHYHD1, PI4KB, PIANP, PICALM, PIGN, PIGO, PIK3C2A,
PIK3IP1, PIK3R6, PILRA, PIM1, PIM2, PIP4P1, PIPOX, PITX2, PITX3, PKD2, PKHD1L1, PKM, PKN3, PKNOX1, PKP4, PLA2G3, PLAAT5, PLAC8, PLCB1, PLCD4, PLCXD1, PLEKHB1, PLEKHB2, PLEKHG3, PLEKHM3,
PLEKHO1, PLK3, PLPPR1, PLRG1, PLS3, PLXNC1, PMEPA1, PMS1, PNKP, PNMA2, POGLUT2, POGLUT3, POLA1, POLA2, POLR2G, POMT2, POU2AF1, POU2F1, PPA1, PPARGC1A, PPIL4, PPM1A, PPM1H, PPME1, PPP1R11,
PPP1R12B, PPP1R16B, PPP1R21, PPP2R2B, PPP2R2C, PPP2R5C, PPP6R1, PRAF2, PRDM1, PRDM4, PRELID2, PREX2, PRICKLE1, PRICKLE2, PRIMA1, PRKAB1, PRKAR1B, PRKCB, PRKCE, PRKCH, PRKCI, PRKD3, PRKDC, PROM1, PROSER2,
PROX1, PROZ, PRPF40B, PRPH2, PRPS1, PRPSAP1, PRR15, PRR5L, PRSS1, PRSS2, PRSS51, PRTFDC1, PRTG, PRUNE2, PSD2, PSD3, PSENEN, PSIP1, PSMC2, PSMC4, PSMD3, PSME3IP1, PSME4, PSORS1C1, PSTPIP2,
PTCH1, PTCHD4, PTGER2, PTGIS, PTGS2, PTMS, PTP4A1, PTPN14, PTPN21, PTPRK, PTPRM, PUM2, PURG, PXDN, PXN, RAB11FIP3, RAB17, RAB36, RAB3C, RAB40A, RAB43, RABGAP1, RAD23B, RAD51B, RAD52,
RAF1, RAI1, RAI14, RALB, RALY, RALYL, RAPGEF2, RAPH1, RARA, RARB, RARG, RARS2, RASGRP3, RASIP1, RASSF3, RASSF5, RASSF6, RASSF8, RBCK1, RBFOX2, RBFOX3, RBM15, RBM46, RBM6, RBM8A,
RBMS3, RBMXL1, RBP5, RBPJ, RBPMS, RC3H2, RCAN3, RCN1, RDH12, RDH13, REC8, REG1B, RELCH, REPIN1, RERE, RESF1, REST, RETNLB, REV1, REV3L, REXO2, RFFL, RFLNA, RFPL2, RFPL3S,
RFX5, RGMB, RGPD8, RGS12, RGS20, RGS5, RGS7, RHBDD2, RHEB, RHOBTB3, RIMOC1, RINT1, RIOK1, RIOX2, RIPOR2, RIPPLY1, RITA1, RNASEH2B, RNF10, RNF103, RNF111, RNF13, RNF19A, RNF212B, RNF213,
RNF216, RNF217, RNF32, RNF5, RNF7, RNPEP, RO60, ROCK1, ROCK2, ROR1, ROR2, RPL32, RPL8, RPS11, RPS12, RRAGC, RSRC1, RTBDN, RTKN, RTN1, RTN4, RUBCN, RUNX1, RUNX1T1, RXRG,
RYR2, RYR3, S100A10, S100A16, S100Z, SACK1F, SACM1L, SALL2, SAMD11, SAMD14, SAP130, SARM1, SASH1, SCAF11, SCAND1, SCAPER, SCGB1D2, SCNN1A, SCP2D1, SCRIB, SDAD1, SDE2, SDR16C5, SEC11A, SEC14L1,
SEC62, SELENOP, SEMA3C, SEMA3D, SEMA3E, SEMA3F, SEMA4B, SEMA4D, SEMA5B, SEMA6D, SENP5, SEPHS1, SEPTIN1, SEPTIN4, SEPTIN8, SEPTIN9, SERINC2, SERINC3, SERPINA11, SERPINA3, SERPINB6, SERPINF1, SERTM2, SESTD1, SETBP1,
SETD2, SETD3, SETD5, SF3A3, SF3B6, SFRP1, SFT2D1, SFTA3, SGCZ, SGIP1, SGK3, SGMS2, SGO1, SGPL1, SH2B3, SH2D1B, SH2D3C, SH2D4B, SH3BGR, SH3BP4, SH3TC2, SHB, SHC1, SHE, SHISA5,
SHISA9, SHOX2, SHROOM3, SIGLECL1, SIN3B, SIRAL2, SIRT5, SKAP2, SKIDA1, SKIL, SKOR2, SKP1, SLA, SLC12A4, SLC12A8, SLC16A5, SLC17A6, SLC1A2, SLC22A11, SLC22A2, SLC22A8, SLC23A2, SLC24A1, SLC25A12, SLC25A13,
SLC25A35, SLC25A45, SLC26A5, SLC26A9, SLC27A1, SLC27A6, SLC2A14, SLC2A3, SLC2A4, SLC2A8, SLC30A3, SLC34A2, SLC35E1, SLC37A3, SLC38A2, SLC39A10, SLC46A3, SLC49A4, SLC4A10, SLC4A1AP, SLC4A8, SLC5A10, SLC66A3, SLC6A12, SLC7A3,
SLC7A6, SLC9A5, SLC9A8, SLCO2A1, SLFN12, SLFN12L, SLTM, SMAD1, SMAD3, SMAD5, SMAD7, SMAP2, SMARCA2, SMARCB1, SMARCE1, SMC3, SMCO4, SMCR8, SMG6, SMIM10L2A, SMIM10L2B, SMIM14, SMIM15, SMIM35, SMYD3,
SNAP23, SNCAIP, SND1, SNRPN, SNW1, SNX12, SNX13, SNX18, SNX19, SNX5, SOCS2, SOCS4, SOHLH2, SORBS2, SORD, SORT1, SOWAHB, SOX5, SOX6, SP2, SP5, SP8, SPAG17, SPAG4, SPAG7,
SPARC, SPATA3, SPC25, SPDL1, SPHKAP, SPIN2B, SPINK13, SPINK5, SPOP, SPRY2, SPSB4, SPTAN1, SPTB, SRARP, SRC, SREBF2, SREK1, SRI, SRPX, SRR, SRRM1, SRRT, SRSF5, SRSF6, SRSF7,
SRXN1, SS18, SSBP3, SSNA1, SSR1, SSU72, SSUH2, ST3GAL1, ST3GAL5, ST6GAL2, ST7, ST8SIA1, ST8SIA4, STAG2, STAG3, STAP1, STARD13, STAT2, STK32A, STMN1, STMP1, STOML2, STPG2, STPG3, STRA6,
STRIP1, STX11, STX17, STX18, STX5, STX6, SUCLA2, SUCLG1, SULF2, SULT6B1, SUMF1, SUPT6H, SUPT7L, SUV39H1, SV2B, SVIL, SYCP2, SYCP2L, SYMPK, SYNE1, SYNPO2, SYNPR, SYT16, SYT6, TAF10,
TAF13, TAF3, TAF6, TAGLN2, TANGO2, TANGO6, TARBP2, TAS2R7, TAX1BP1, TBC1D16, TBC1D24, TBC1D2B, TBC1D4, TBC1D7, TBC1D9, TBCC, TBL1X, TBL1XR1, TBR1, TBX22, TBX3, TBXAS1, TBXT, TCAF1, TCAIM,
TCERG1, TCF4, TCF7, TCF7L1, TCF7L2, TCL1B, TCN2, TDP2, TEAD1, TEAD2, TEFM, TEK, TEKT3, TENM2, TENM4, TENT4A, TFAM, TFAP2A, TFB1M, TGIF1, THAP8, THBS2, THBS3, THNSL1, TIAM1,
TIAM2, TIGD1, TIMM44, TIMP4, TJP2, TK1, TK2, TLE2, TLE3, TLE4, TLE5, TLE6, TLL1, TLR4, TM2D3, TMBIM1, TMC4, TMCC3, TMCO4, TMED2, TMEM106B, TMEM11, TMEM123, TMEM14B, TMEM18,
TMEM222, TMEM260, TMEM263, TMEM40, TMEM63B, TMEM70, TMEM87B, TMEM9, TMEM97, TMPRSS15, TMPRSS2, TMPRSS4, TMSB10, TMSB4X, TMT1A, TMX3, TNC, TNFAIP3, TNFRSF10B, TNFRSF19, TNK2, TNPO1, TNRC6B, TNS2, TNS3,
TOB1, TOGARAM1, TOGARAM2, TOM1L1, TOMM5, TOP2B, TOP3A, TOR1AIP1, TP53, TP53I11, TP53I13, TP53INP1, TP53TG5, TPD52L2, TPI1, TPM1, TPM3, TPRG1, TRABD2A, TRAJ44, TRAJ45, TRAK1, TRAK2, TRAPPC9, TRBV10-2,
TRBV2, TRBV30, TRGV9, TRIM5, TRIM59, TRIM65, TRMO, TRMT112, TRMU, TRPC7, TRPM3, TRPV3, TRPV4, TSC22D3, TSKU, TSLIG3A, TSPAN19, TSPYL4, TSSK3, TTC17, TTC23, TTC39C, TTC6, TTC7B, TTC9,
TTF1, TTK, TTLL13, TULP3, TXLNB, TXNDC11, TXNDC16, TXNL4B, TXNRD1, TXNRD2, U2AF1L4, UACA, UBA1, UBA5, UBAC2, UBE2B, UBE2D2, UBE2E1, UBE2L6, UBE2O, UBXN10, UCK2, UEVLD, UGT2A3, UGT2B7,
ULK1, UMODL1, UNC79, UROD, USH1C, USP10, USP2, USP31, USP53, USP54, USPL1, UTRN, VAC14, VAMP2, VAMP8, VARS2, VAV3, VCL, VCX3A, VDAC1, VEPH1, VEZT, VGLL2, VGLL3, VILL,
VIRMA, VMP1, VOPP1, VPS37B, VPS41, VWA3A, VWA3B, VWF, WARS1, WASHC2A, WBP1, WBP2, WDFY1, WDFY3, WDHD1, WDPCP, WDR25, WDR4, WDR49, WDR54, WDR62, WDR89, WEE1, WHRN, WLS,
WNT3, WNT5A, WRN, WSCD1, WSCD2, WWC1, WWOX, WWTR1, XKR5, XRCC5, XRN1, XYLB, YAP1, YARS1, YBX2, YIPF4, YKT6, YPEL5, YWHAG, YWHAZ, ZBED11, ZBTB16, ZBTB38, ZBTB40, ZC3H12B,
ZC3H12C, ZC3H7B, ZDHHC20, ZDHHC22, ZEB2, ZFAND6, ZFHX4, ZFP36L1, ZFP37, ZHX1, ZHX1-C8orf76, ZIC1, ZIC2, ZMIZ1, ZMYND8, ZNF101, ZNF18, ZNF184, ZNF202, ZNF217, ZNF219, ZNF224, ZNF230, ZNF233, ZNF277,
ZNF28, ZNF3, ZNF324, ZNF343, ZNF345, ZNF358, ZNF383, ZNF423, ZNF438, ZNF439, ZNF462, ZNF484, ZNF490, ZNF550, ZNF557, ZNF558, ZNF57, ZNF585A, ZNF587, ZNF608, ZNF609, ZNF622, ZNF638, ZNF649, ZNF664,
ZNF680, ZNF683, ZNF701, ZNF711, ZNF713, ZNF74, ZNF746, ZNF763, ZNF780A, ZNF790, ZNF793, ZNF821, ZNF827, ZNF839, ZNF860, ZNF865, ZNF875, ZNF888, ZNFX1, ZNRF3, ZP2, ZP3, ZSCAN2, ZSWIM4, ZSWIM5
